# abnormal temporal memory

Organism: Mus musculus (genes given as human orthologs)
Source: Harmonizome dataset MPO Gene-Phenotype Associations
Set type: phenotype
Association: gene-phenotype associations from phenotyping studies of knockout mice
Measurement: association by various assays depending on phenotype

anomaly in the ability to recall temporal events and stimuli (Mammalian Phenotype Ontology, MP_0001468)

Genes (126):
ABI2, ADCYAP1R1, ADD2, AMPH, APP, ARC, ARX, ATRX, BDNF, BRAF, BTBD9, CACNA1C, CACNB3, CAMK2A, CAMK2B, CAMK4, CAMKK1, CARF, CDC14B, CDKL5, CEBPD, CHRM3, CLIP2, CPEB3, CRBN,
CREB1, CREBBP, CREM, CTNNB1, CTNND2, DCDC2, DISC1, DLG4, DRD1, EFNA3, EGR1, EHMT1, EIF2AK4, EPHA6, ESR2, FABP7, FEZ1, FOXO6, FZR1, GABBR2, GABRA2, GABRA5, GABRD, GIT1, GNAI1,
GPR85, GRIK2, GRIN2A, GRIN2B, GRM1, GRM5, GRM7, GSK3B, HDAC2, HDAC3, HOMER1, HSPA4, IL1R1, IL6, ITM2B, ITSN1, KALRN, KCNAB2, KCNH3, KCNIP3, KCNN2, KIF17, KL, KLF9, KSR1,
LHX8, LRP8, LRRN4, LRRTM1, MAP2, MAPK1, MAPT, MECP2, MMP9, NBEA, NCOR1, NLGN3, NOS3, NPAS2, NPY2R, NQO2, NREP, NRGN, NRN1, OXTR, PLAT, PRKCB, PRKCG, PSEN1, PTPRZ1,
RAI1, RASGRF1, RGS14, RNF103, RPS6KA3, RYR3, SHANK3, SLC17A7, SLC6A1, SLC6A8, SLC8A2, SP4, ST8SIA2, STX1A, SYN2, SYT4, TET1, TMOD2, TRPV1, TSC2, UBE3A, VDAC3, VGF, VLDLR, WWC1,
ZIC2

Link: http://www.informatics.jax.org/searches/Phat.cgi?id=MP:0001468
